# deoxyribonuclease activity (GO:0004536)

Organism: Caenorhabditis elegans
Source: WormEnrichr library GO Molecular Function GeneRIF Predicted zscore
Set type: genes predicted for the term from their co-expression with genes already linked to it

Genes (200):
aap-1, apc-1, ari-1.4, asfl-1, asps-1, athp-2, B0001.2, B0001.8, B0205.9, B0304.4, B0432.10, bath-1, bath-2, bath-7, brc-1, brf-1, bub-3, C08F8.3, C08H9.16, C13G5.2, C16C8.12, C16C8.16, C26E6.12, C27F2.7, C35D10.6,
C49F5.6, C50B6.3, C50F2.2, ccep-97, cdk-1, ced-9, cep-1, cfp-1, chk-1, citk-2, cku-70, clsp-1, cmt-1, coh-3, coh-4, ctf-4, ctnb-1, D1007.8, D2030.8, dnsn-1, dom-3, dpl-1, drsh-1, dsb-2, dscc-1,
duo-3, dut-1, efl-1, eri-1, eri-5, exo-1, F07H5.10, F09G2.8, F13A7.14, F13B12.1, F14D7.2, F14H3.4, F14H3.5, F26A1.1, F40F8.11, F41G3.6, F44E2.7, F46B6.5, F52B5.2, F52C6.3, F55A11.4, F55H2.7, F56D2.2, F56F11.4, F57C9.4,
fbxa-107, fbxa-206, fcd-2, fem-3, fsn-1, gbas-1, gfl-1, gip-2, gld-3, glh-3, gon-4, gro-1, H04D03.2, har-2, hcp-4, him-1, him-10, him-17, hira-1, hrpk-2, hsr-9, htp-3, ints-7, isw-1, jhdm-1,
leo-1, let-49, lex-1, lin-35, lin-54, lipt-1, lrr-1, mbtr-1, mcm-10, mcm-7, mdt-20, memi-1, mes-4, mip-2, mre-11, msh-2, msh-5, mus-81, mut-7, nasp-2, ndc-80, nefr-1, npp-10, nrde-1, nyn-1,
nyn-2, orc-1, orc-4, orc-5, pash-1, pgs-1, pig-1, plk-1, pold-1, pold-2, polq-1, psf-3, pstk-1, R05D3.8, R119.1, R11D1.1, rad-50, rad-51, rae-1, rcor-1, rcq-5, rde-4, rfc-3, rmh-1, rmh-2,
rnh-2, rpa-2, rpap-2, rpb-3, rtel-1, scc-1, secs-1, set-21, set-24, set-3, set-5, sgo-1, sin-3, sir-2.4, slfl-3, smc-4, smc-5, smc-6, smgl-2, sna-2, snpc-4, spd-5, ssup-72, suds-3, sws-1,
T04H1.5, T05F1.2, T24D1.2, T26A5.6, tim-1, trul-1, usp-46, vrk-1, W03C9.2, wdr-5.3, wee-1.3, Y106G6H.6, Y110A7A.9, Y119C1A.1, Y37E11AL.3, Y43E12A.3, Y50D4A.1, Y95D11A.3, ythc-2, zen-4, zim-3, ZK287.7, ZK632.2, ztf-1, ztf-8
